Gene set: TG(14:0/20:2n6/22:5(4Z,7Z,10Z,13Z,16Z))
Species: Homo sapiens
Database: Harmonizome dataset HMDB Metabolites of Enzymes
Link: http://www.hmdb.ca/metabolites/HMDB42593
Set type: metabolite
Association: protein-metabolite associations by manual literature curation
Measurement: association by literature curation

Genes (34):
- CES1 (carboxylesterase 1)
- PNLIPRP1 (pancreatic lipase related protein 1)
- CPT1A (carnitine palmitoyltransferase 1A)
- MGLL (monoglyceride lipase)
- CETP (cholesteryl ester transfer protein)
- PNPLA3 (patatin like domain 3, 1-acylglycerol-3-phosphate O-acyltransferase)
- LIPA (lipase A, lysosomal acid type)
- CEL (carboxyl ester lipase)
- PNLIP (pancreatic lipase)
- MOGAT2 (monoacylglycerol O-acyltransferase 2)
- LIPG (lipase G, endothelial type)
- CPT2 (carnitine palmitoyltransferase 2)
- PNLIPRP2 (pancreatic lipase related protein 2 (gene/pseudogene))
- APOE (apolipoprotein E)
- APOA1 (apolipoprotein A1)
- CPT1B (carnitine palmitoyltransferase 1B)
- APOA4 (apolipoprotein A4)
- LPL (lipoprotein lipase)
- P4HB (prolyl 4-hydroxylase subunit beta)
- APOB (apolipoprotein B)
- DGAT1 (diacylglycerol O-acyltransferase 1)
- MTTP (microsomal triglyceride transfer protein)
- LIPE (lipase E, hormone sensitive type)
- MOGAT1 (monoacylglycerol O-acyltransferase 1)
- PLB1 (phospholipase B1)
- LIPC (lipase C, hepatic type)
- APOA5 (apolipoprotein A5)
- LIPF (lipase F, gastric type)
- APOC3 (apolipoprotein C3)
- DGAT2 (diacylglycerol O-acyltransferase 2)
- SLC27A1 (solute carrier family 27 member 1)
- CD36 (CD36 molecule (CD36 blood group))
- PNPLA4 (patatin like domain 4, phospholipase and triacylglycerol lipase)
- MOGAT3 (monoacylglycerol O-acyltransferase 3)
